Organism: Caenorhabditis elegans
Source: WormEnrichr library GO Biological Process AutoRIF Predicted zscore
Set type: genes predicted for the term from their co-expression with genes already linked to it

Genes (200):
aat-5, abts-3, acr-19, aex-6, aexr-3, AH9.6, amt-3, apt-9, arrd-17, B0361.4, C03H5.6, C34B4.3, cab-1, cah-2, cah-6, cal-4, cdka-1, cest-19, cho-1, ckr-1, ckr-2, clh-2, cmk-1, cpna-4, cpna-5,
cpx-1, cpx-2, crf-1, cwp-5, D1005.6, daf-37, dgk-5, DH11.5, dmsr-5, dmsr-8, dop-1, dop-2, dop-5, dop-6, drn-1, dyn-1, eat-4, egl-21, egl-47, exp-2, F02A9.1, F10E7.9, F19C6.3, F20A1.4, F20D6.8,
F21D12.3, F25E5.16, F28E10.1, F46C5.4, F54C9.7, F54G2.1, F58H1.7, fbxa-152, fbxa-222, flp-1, flp-15, flp-18, flp-5, flp-7, flp-9, frm-8, frpr-18, frpr-9, gar-2, gbb-1, gbb-2, glb-17, glb-23, glb-24, glb-25,
glb-3, glc-3, gopc-1, gpa-14, gpa-3, gpa-7, gpcp-1, H01G02.3, H10D18.5, H10E21.5, ida-1, ilcr-1, irk-1, jip-1, jnk-1, K02F2.5, K09E9.4, K09H11.6, kcnl-1, kcnl-2, kcnl-3, kin-1, kvs-3, lgc-38, lgc-39,
lgc-41, lgc-46, lgc-56, lgc-57, lgc-58, madd-4, marc-5, mfsd-6, mgl-3, nanp-1, nca-2, ncx-4, nep-11, nep-26, nhr-157, nlp-1, nlp-11, nlp-13, nlp-14, nlp-15, nlp-18, nlp-43, nlp-55, nlp-8, nlp-9,
npr-10, npr-15, npr-16, npr-18, npr-2, npr-25, npr-27, npr-29, npr-3, npr-43, npr-7, nrsn-1, nrx-1, nssp-23, nssp-32, nssp-61, nssp-70, nssp-80, pde-1, pde-3, pde-4, pdf-1, pdfr-1, pghm-1, pll-1,
prhg-1, ptl-1, qui-1, R02D5.6, R13H7.2, rab-3, rab-37, rbf-1, rga-6, rgs-6, rimb-1, sbt-1, seb-3, ser-2, ser-7, shw-1, sipa-1, snn-1, snt-3, snt-4, srsy-2, srx-45, ssr-2, sue-1, sul-2,
T07F12.4, T09B9.3, T12A7.2, T13A10.2, T28D6.5, tbc-8, trk-1, trp-2, twk-17, twk-29, tyra-3, ubc-21, unc-10, unc-103, unc-17, unc-18, unc-2, unc-25, unc-58, unc-79, unc-9, VM106R.1, W05H12.1, ZC581.9, zig-5

Gene set: response to light stimulus (GO:0009416)
